Transcription factor: Mkx (mohawk homeobox)
Species: Mus musculus
Database: TFLink, small-scale evidence

Targets (3):
- Tgfb2 (transforming growth factor, beta 2): inferred by curator [TRRUST]; PMID 29087512, 25332192
- Scx (scleraxis scleraxis bHLH transcription factor): inferred by curator [TRRUST]; PMID 29087512, 25332192
- Myod1 (myogenic differentiation 1): inferred by curator [TRRUST]; PMID 29087512, 24814716
